leukostasis
Rattus norvegicus, Rat Genome Database disease ontology annotations

Abnormal intravascular leukocyte aggregation and clumping often seen in leukemia patients. The brain and lungs are the two most commonly affected organs. This acute syndrome requires aggressive cytoreductive modalities including chemotherapy and/or leukophoresis. It is differentiated from LEUKEMIC INFILTRATION which is a neoplastic process where leukemic cells invade organs.

Identifier: DOID:12986
Synonyms: Leukostases; Leukostasis Syndrome; Leukostasis Syndromes
Parent terms: is a leukocyte disease
Evidence codes: IMP mutant phenotype; ISO sequence orthology

Genes annotated directly (5):
- Ace (angiotensin I converting enzyme): IMP PMID:16822509
- Hmgb1 (high mobility group box 1): ISO from CTD PMID:28294475
- Icam1 (intercellular adhesion molecule 1): ISO from CTD PMID:10485912
- Pparg (peroxisome proliferator-activated receptor gamma): ISO from CTD PMID:12468449
- Serpinf1 (serpin family F member 1): treatment, ISO PMID:16797605
